microRNA set: ABT1
Species: Homo sapiens
Database: miEAA, miRTarBase mature

microRNAs (59):
hsa-miR-3202, hsa-let-7i-5p, hsa-miR-429, hsa-miR-548e-3p, hsa-miR-4458, hsa-miR-186-5p, hsa-miR-374c-5p, hsa-miR-193b-3p, hsa-miR-196a-5p, hsa-miR-548a-3p, hsa-let-7a-5p, hsa-miR-200b-3p, hsa-miR-325, hsa-let-7g-5p, hsa-miR-98-5p, hsa-miR-4726-5p, hsa-let-7d-5p, hsa-miR-6510-5p, hsa-miR-548an, hsa-miR-3927-3p, hsa-miR-4500, hsa-miR-8084, hsa-let-7b-5p, hsa-miR-5582-3p, hsa-miR-379-5p,
hsa-miR-4524b-3p, hsa-miR-655-3p, hsa-miR-6501-3p, hsa-miR-6132, hsa-miR-4482-3p, hsa-miR-6828-5p, hsa-miR-382-3p, hsa-miR-5582-5p, hsa-miR-5093, hsa-miR-3677-5p, hsa-miR-4694-3p, hsa-miR-3529-5p, hsa-miR-615-3p, hsa-miR-2278, hsa-miR-6836-5p, hsa-let-7f-5p, hsa-miR-6895-5p, hsa-miR-3918, hsa-miR-124-3p, hsa-miR-7159-3p, hsa-miR-628-3p, hsa-miR-548az-3p, hsa-miR-6735-3p, hsa-miR-328-3p, hsa-let-7c-5p,
hsa-let-7e-5p, hsa-miR-4533, hsa-miR-548f-3p, hsa-miR-548ar-3p, hsa-miR-200c-3p, hsa-miR-548c-3p, hsa-miR-6831-5p, hsa-miR-4640-5p, hsa-miR-202-3p
